# ZNF716

Organism: Homo sapiens
Source: miEAA, miRTarBase mature

microRNAs (60):
- hsa-miR-4324
- hsa-miR-508-5p
- hsa-miR-6514-3p
- hsa-miR-3664-5p
- hsa-miR-6511a-5p
- hsa-miR-558
- hsa-miR-873-3p
- hsa-miR-4722-3p
- hsa-miR-4504
- hsa-miR-548ah-5p
- hsa-miR-6086
- hsa-miR-3612
- hsa-miR-1200
- hsa-miR-6720-5p
- hsa-miR-660-3p
- hsa-miR-6719-3p
- hsa-miR-3160-3p
- hsa-miR-3672
- hsa-miR-766-3p
- hsa-miR-4257
- hsa-miR-544b
- hsa-miR-520h
- hsa-miR-7977
- hsa-miR-6512-3p
- hsa-miR-4798-5p
- hsa-miR-3609
- hsa-miR-3649
- hsa-miR-6829-3p
- hsa-miR-6811-3p
- hsa-miR-377-5p
- hsa-miR-661
- hsa-miR-582-3p
- hsa-miR-489-3p
- hsa-miR-383-3p
- hsa-miR-6776-5p
- hsa-miR-6516-5p
- hsa-miR-6510-3p
- hsa-miR-3913-3p
- hsa-miR-6747-3p
- hsa-miR-214-5p
- hsa-miR-1262
- hsa-miR-6840-3p
- hsa-miR-455-3p
- hsa-miR-6736-5p
- hsa-miR-520g-3p
- hsa-miR-5571-5p
- hsa-miR-4522
- hsa-miR-6499-3p
- hsa-miR-4279
- hsa-miR-4487
- hsa-miR-6727-3p
- hsa-miR-1976
- hsa-miR-4701-3p
- hsa-miR-6849-3p
- hsa-miR-6864-3p
- hsa-miR-6742-3p
- hsa-miR-2467-3p
- hsa-miR-6791-3p
- hsa-miR-650
- hsa-miR-1910-3p
